Organism: Homo sapiens
Source: Harmonizome dataset GeneRIF Biological Term Annotations
Set type: biological term
Association: gene-biological term associations from literature-supported statements describing functions of genes
Measurement: association by literature curation

Genes (27):
- APOE (apolipoprotein E)
- ARHGAP32 (Rho GTPase activating protein 32)
- BDNF (brain derived neurotrophic factor)
- BMP2 (bone morphogenetic protein 2)
- CALB2 (calbindin 2)
- CNTNAP2 (contactin associated protein 2)
- CPEB1 (cytoplasmic polyadenylation element binding protein 1)
- FMR1 (fragile X messenger ribonucleoprotein 1)
- GABRA3 (gamma-aminobutyric acid type A receptor subunit alpha3)
- GABRB3 (gamma-aminobutyric acid type A receptor subunit beta3)
- GABRG2 (gamma-aminobutyric acid type A receptor subunit gamma2)
- GDF11 (growth differentiation factor 11)
- GRIA2 (glutamate ionotropic receptor AMPA type subunit 2)
- ITGB1 (integrin subunit beta 1)
- KIAA0319 (KIAA0319)
- MINK1 (misshapen like kinase 1)
- NCAM1 (neural cell adhesion molecule 1)
- NTRK2 (neurotrophic receptor tyrosine kinase 2)
- OPA1 (OPA1 mitochondrial dynamin like GTPase)
- PICK1 (protein interacting with PRKCA 1)
- PPP1R9B (protein phosphatase 1 regulatory subunit 9B)
- SCT (secretin)
- SOD1 (superoxide dismutase 1)
- STAU2 (staufen double-stranded RNA binding protein 2)
- TAOK2 (TAO kinase 2)
- TRPM1 (transient receptor potential cation channel subfamily M member 1)
- UBE3A (ubiquitin protein ligase E3A)

Set: dendrites
